single organism cell adhesion
Homo sapiens, Harmonizome dataset GO Biological Process Annotations 2015

The attachment, via cell adhesion molecules, of a cell to either another cell of the same organism, or to an underlying substrate of the same organism such as the extracellular matrix. (Gene Ontology, GO_0098602)

Link: http://amigo.geneontology.org/amigo/term/GO:0098602
Set type: biological process

Genes (441):
ABL1, ABL2, ACTB, ACTG1, ADA, ADAM17, ADAM8, ADAM9, ADGRV1, AKIP1, ANTXR1, ANXA1, ANXA9, APC, ARVCF, ASTN1, ATP7A, AXL, AZI2, B2M, BATF, BAX, BCL11A, BCL11B, BCL2,
BCL3, BLK, BLM, BLOC1S4, BMP7, BRAF, BTN3A1, CADM1, CAMSAP3, CASP8, CBLB, CBLL1, CCL5, CCN1, CCND3, CD151, CD1C, CD1D, CD2, CD209, CD24, CD276, CD28, CD34, CD3D,
CD3E, CD3G, CD4, CD40LG, CD44, CD58, CD7, CD80, CD86, CD8A, CD8B, CD93, CDC42, CDH1, CDH10, CDH2, CDH24, CDH3, CDH7, CDH9, CDK5R1, CDK6, CDSN, CEACAM5, CERCAM,
CHD7, CHST4, CLEC4F, CLEC4M, CLEC7A, CLIC1, CNTN4, COL13A1, COL14A1, COL19A1, COL8A2, CRIP3, CRISP2, CRNN, CRTAM, CSRP1, CSTA, CTNNA1, CTNNA2, CTNNA3, CTNNB1, CTNND1, CTNND2, CTPS1, CXADR,
CXCL12, CXCR4, CYFIP2, CYP1B1, DDOST, DLG1, DLG5, DNAJA3, DOCK2, DOCK8, DPP4, DSC2, DSG1, DSG2, DSG4, DSP, EFNA1, EGFR, EGR1, ELF4, EOMES, EPHA1, EPHB3, ERF, ESAM,
EZR, F2RL1, FADD, FAT1, FBLIM1, FER, FERMT2, FERMT3, FGA, FGB, FGFRL1, FGG, FIBP, FKBP1A, FKBP1B, FLNA, FN1, FNDC3A, FOXF1, FOXP1, FOXP3, FUT7, FYN, FZD4, FZD5,
FZD7, FZD8, GAS6, GATA1, GATA3, GCNT1, GFUS, GIMAP1, GLDN, GLI3, GNAS, GOLPH3, HBB, HLA-E, HSH2D, HSPB1, HSPD1, ICAM1, ICAM2, ICAM3, ICAM4, ICAM5, ICOS, IFNA10, IFNA14,
IFNA16, IFNA17, IFNA21, IFNA4, IFNA5, IFNA6, IFNA7, IFNA8, IFNAR1, IFNB1, IFNE, IFNG, IFNK, IFNW1, IGLON5, IGSF5, IHH, IKZF1, IL12B, IL15, IL18R1, IL1B, IL2, IL23A, IL4,
IL7R, ILK, INS, IRF1, IRF4, ITGA2B, ITGA4, ITGA5, ITGA6, ITGA7, ITGA8, ITGAD, ITGAL, ITGAM, ITGAV, ITGAX, ITGB1, ITGB2, ITGB3, ITGB5, ITGB7, ITK, JAG2, JAM2, JAM3,
JAML, JMJD6, JUP, KIF13B, KIF14, KIFC3, KIRREL1, KIRREL2, KIT, L1CAM, LAMA5, LAMB1, LAMC1, LAT, LCK, LCP1, LEF1, LEP, LIG4, LILRB1, LIMS1, LIMS2, LRP6, LSAMP, MADCAM1,
MAFB, MALT1, MEGF10, MEGF11, MERTK, METAP1, MICA, MICALL2, MICB, MMP24, MPZL2, MSN, MYH9, MYL12A, MYL9, NCAM2, NCK1, NCK2, NCOR1, NCSTN, NECTIN1, NECTIN3, NEDD4, NEGR1, NFASC,
NHEJ1, NINJ2, NKAP, NKX2-3, NLGN1, NLGN2, NLGN3, NLGN4X, NLGN4Y, NLRC3, NPHP1, NPHP4, NPNT, NRCAM, NRXN1, NRXN2, NRXN3, NT5E, NTM, NTN1, OLR1, OPCML, P2RX7, P2RY12, PARVA,
PATZ1, PAX1, PDGFRA, PDPN, PEAK1, PERP, PIK3CB, PIK3CD, PIK3CG, PIP5K1C, PKD1, PKD1L1, PKHD1, PKNOX1, PKP1, PKP2, PKP3, PKP4, PLEK, PLEKHA7, PLPP3, PODXL2, POPDC1, PPP3CA, PPP3CB,
PREX1, PRKDC, PRLR, PSEN1, PSEN2, PSMB10, PTGER4, PTPN2, PTPN22, PTPN6, PTPRC, PTPRU, PVR, PXN, RAB1A, RAB27A, RAC1, RAC2, RADIL, RAG1, RAG2, RAP2B, RAPGEF1, RC3H1, RC3H2,
RELB, RET, RHOH, RIC8A, RIPK2, RIPK3, RNASE10, ROCK1, ROPN1B, RORA, RORC, RPL22, RPS6, RSAD2, RUNX2, S100A8, S100A9, SATB1, SCRIB, SELE, SELP, SELPLG, SEMA4A, SEMA4D, SHC1,
SHH, SIGLEC1, SLA2, SLC11A1, SLC7A11, SLIT2, SMAD3, SOX4, SOX9, SP3, SRC, SRCIN1, SRF, SRGAP2, SRPX2, STAT5A, STAT5B, STK10, STOML2, STX11, STXBP1, STXBP3, SYK, TBX21, TCF3,
TCF7, TEK, TGFB1, THBS4, THY1, TLN1, TNF, TNFRSF4, TNFSF14, TNFSF18, TNFSF4, TNFSF8, TNIP1, TNR, TNXB, TP53, TREML2, TSPAN32, TTYH1, TXK, TYRO3, UMOD, VAMP3, VAV1, VCAM1,
VCL, VEZT, VMP1, VNN1, WAS, WNT1, WNT3A, WNT4, WNT7B, XRCC4, ZAN, ZAP70, ZBTB1, ZBTB32, ZFP36L1, ZFP36L2
